# ZNF224 (zinc finger protein 224)

Organism: Homo sapiens
Source: ChEA3 tissue library, breast
Content: genes co-expressed with the factor in samples of this tissue

Co-expressed genes (300):
RP11-157K17.5, GPR155, GUSBP2, CCDC141, MTCO1P30, TXK, IGLVV-58, OR5D2P, AC020550.7, ZNF736P1Y, RP11-484D4.3, NDUFA5P7, TAS2R40, XXBAC-BPG181M17.5, RP11-326C3.4, ENTPD1, AC000077.2, CEP57L1P1, LYPLA1P3, RPS12P28, VPS54, PRDX2P4, RPL3L, OR10Z1, SCHIP1,
RPS15AP18, ASB4, OR10V3P, NIFKP6, SEMG2, RPL21P123, AC002486.2, BIRC8, IRF4, RP11-325E14.2, FCRL6, AC002543.2, SEPTIN12, TAPBPL, STXBP2, RPL23AP15, LCK, RP11-259F16.3, RPS16P8, GRIK5, TRAV36DV7, SUCLG2P4, AC141586.5, GPR150, HSPA13,
RBBP6, MTCO3P1, AC068522.4, RP11-405A12.1, NPM1P45, PIGUP1, IGHVII-44-3, WI2-89927D4.1, RPL5P22, RP11-696N14.3, NPM1P33, OR5BN2P, RPS26P13, RPL23AP61, DNAJC28, VAMP1, NPM1P31, RP11-779O18.2, ING5, CAPN7, UBA52P6, RNF103, NPM1P18, IQCB2P, HNRNPA1P3,
RPS26P8, RP11-462D18.2, MTCO1P1, RP11-65J3.6, NPM1P48, RP11-106D4.3, RLIMP1, RP11-232L2.1, MDGA2, RP11-286H14.4, RPL18AP15, HSFY2, RP11-9J18.1, RPL23P10, PCDHB11, SPATA6L, RP3-405J10.5, RP11-428G5.7, SLC35D2, BORCS6, NPM1P34, NPM1P12, MTCO1P48, OR10AE1P, STPG2,
TRUB2, VN2R3P, ZNF211, RP11-81M19.1, SERPINB10, XPO6, RPS14P8, TRBV14, KBTBD8, ELOBP2, PCDH15, NPM1P46, INPP5B, GLIPR1L1, ATP6V0E1P1, AC004692.5, NPM1P52, RP13-16H11.9, NPM1P35, GMFG, GCNA, TRGV10, RBBP5, RP1-303A1.1, RP11-574K11.31,
LRRC43, RP11-104C4.6, RP11-321E2.9, PDILT, IL4I1, PLPP6, MTND5P14, TSPY5P, RP1-199J3.5, MUCL3, TRBV18, RPS4XP20, RGN, RPL18AP14, CYP2F2P, RP11-85G20.1, DPP10, FAR2P1, GRM7, PABPC1P6, ZNF602P, CCDC146, VN2R19P, PLA1A, CNTNAP5,
ZNF101P2, ANKRD53, ANKRD42, NPM1P6, ANKRD34A, IGHV3OR16-9, FITM1, LCN10, GOLGA5P1, ZNF208, CTD-2122P11.1, CCDC24, CTSLP2, CEP85L, RPL23AP70, ZNF200, MARK2P8, NPM1P24, PTGR2, RP1-232L24.4, CTD-2285G11.1, SARAF, VAMP4, NOP56P3, RP11-244H3.4,
NPM1P9, RP11-193H5.8, CTD-2161E19.1, ACTRT3, IGLV1-36, ARSF, RP11-624J6.2, RPL23P2, NPM1P25, RPL21P71, NPM1P49, NUDT9, POLRMTP1, SLAIN2, TRAV6, RP3-347M6.2, SLC12A1, SLC37A3, RP11-75L1.2, RP11-382N13.3, IKZF3, YWHAZP4, ZNF530, CALM1P2, KLF4P1,
RP11-313M3.1, SMIM35, TERF2, TCP1P1, NPM1P22, LDHAL6CP, TWF1P1, RP11-778D9.4, XPO6P1, DSCR4, NPM1P11, HSPD1P6, HLA-DMB, CXCR2, AOC2, DEF6, CTD-2184D3.1, ACTG1P17, NPM1P19, PRR19, RP11-119F7.3, CEP76, CDKN2AIP, SCN2A, SDHAF4,
FAM106A, GRAMD4P3, XKR9, CD28, AC006386.1, AC012005.1, RPS15AP11, RP11-188I24.1, OR2L2, YTHDF2P1, NPM1P42, RP11-23J18.1, MYO18A, HTR4, RP11-321E2.7, ANKRD16, RNF214, SLC25A5P2, IRAK1BP1, RP11-621K7.1, CALM1P1, NPM1P21, RP11-259P15.3, CTH, ZNF594,
AC025750.5, SERF1A, HTN1, NPM1P23, RP11-484L7.2, TPM3P8, ZFYVE26, RP11-115L11.1, ST18, ZNF701, LA16C-306E5.1, RPL5P1, DUXAP7, CCDC158, BBS12, MDS2, RP11-204C16.4, ZNF10, AC009963.6, USP9YP21, ARGFXP2, NFX1, C2orf92, AC007347.1, JMJD6,
SLC9A4, RP11-358L22.2, AC027612.3, PRR3, EYS, FAM124B, TPRXL, ERAP2, PRDM14, CLEC2D, RP11-353H3.1, MAEL, AC005251.3, NAP1L3, RP11-267J23.4, KARS1P3, RP11-849H4.2, BEND4, LARP4P, RP11-490K7.4, ANGEL2, ATP6V0B, RP11-341D18.6, SLC15A2, RP11-321E2.8
